P00044 Nicotinic acetylcholine receptor signaling pathway
Mus musculus, miEAA, miRWalk Pathways mature

microRNAs (23):
- mmu-miR-24-3p
- mmu-miR-124-3p
- mmu-miR-15a-5p
- mmu-miR-17-5p
- mmu-miR-362-5p
- mmu-miR-297a-5p
- mmu-miR-30e-5p
- mmu-miR-34a-5p
- mmu-miR-136-5p
- mmu-miR-1a-3p
- mmu-miR-301b-3p
- mmu-miR-758-3p
- mmu-miR-149-5p
- mmu-let-7b-5p
- mmu-miR-9-5p
- mmu-miR-7b-5p
- mmu-miR-223-3p
- mmu-miR-19b-3p
- mmu-miR-425-5p
- mmu-miR-541-5p
- mmu-miR-340-5p
- mmu-miR-324-3p
- mmu-miR-181a-5p
